# Neuroferritinopathy

Organism: Homo sapiens
Source: Orphanet rare diseases and associated genes

Neuroferritinopathy is a late-onset type of neurodegeneration with brain iron accumulation (NBIA) characterized by progressive chorea or dystonia and subtle cognitive deficits.

Associated genes (1):
- FTL (ferritin light chain): disease-causing germline mutation(s), PMID:16116125 PMID:23447832

Identifier: ORPHA:157846
Parent terms: is a Disorder of iron metabolism and transport; is a Neurodegeneration with brain iron accumulation; is a Huntington disease-like syndrome
